Organism: Candida albicans SC5314
Source: Gene Ontology annotations
Aspect: biological process
Evidence codes: IMP mutant phenotype

Genes annotated directly (20):
- CRK1 (cyclin-dependent serine/threonine protein kinase): acts upstream of or within, IMP PMID:12114968
- DFG16 (Dfg16p): acts upstream of or within, IMP PMID:17367383
- HDA1 (histone deacetylase): acts upstream of or within, IMP PMID:20730094
- KEM1 (chromatin-binding exonuclease): acts upstream of or within, IMP PMID:16087754
- MDS3 (Mds3p): acts upstream of or within, IMP PMID:12524333; IMP PMID:16087754
- MVB12 (Mvb12p): acts upstream of or within, IMP PMID:20581294
- NDT80 (transcription factor): acts upstream of or within, IMP PMID:20097739
- NUP85 (Nup85p): acts upstream of or within, IMP PMID:16087754
- RIM101 (alkaline-responsive transcriptional regulator): acts upstream of or within, IMP PMID:10629054; IMP PMID:20581294
- RIM20 (Rim20p): acts upstream of or within, IMP PMID:10629054
- RIM8 (Rim8p): acts upstream of or within, IMP PMID:10629054; IMP PMID:10601209
- RIM9 (Rim9p): acts upstream of or within, IMP PMID:22381911
- SNF7 (ESCRT-III subunit protein): acts upstream of or within, IMP PMID:15371534; IMP PMID:20581294
- SUV3 (ATP-dependent RNA helicase): acts upstream of or within, IMP PMID:16087754
- TCC1 (Tcc1p): acts upstream of or within, IMP PMID:16998076
- VPS20 (ESCRT-III subunit protein): acts upstream of or within, IMP PMID:20581294
- VPS22 (ESCRT-II subunit protein): acts upstream of or within, IMP PMID:20581294
- VPS23 (ubiquitin-binding ESCRT-I subunit protein): acts upstream of or within, IMP PMID:15371534
- VPS28 (ESCRT-I subunit protein): acts upstream of or within, IMP PMID:15371534; IMP PMID:20581294
- VPS36 (ESCRT-II subunit protein): acts upstream of or within, IMP PMID:15371534; IMP PMID:20581294

Further genes annotated to more specific terms (53):
- ALS1 (adhesin factor ALS1)
- ASC1 (40S ribosomal protein RACK1)
- ASH1 (DNA-binding transcription repressor)
- BMH1 (14-3-3 family protein)
- CAALFM_C207290WA (deoxyhypusine monooxygenase)
- CAALFM_C306700CA (uncharacterized protein)
- CAS4 (Cas4p)
- CBK1 (serine/threonine protein kinase)
- CCN1 (Ccn1p)
- CPH2 (Cph2p)
- CSH3 (Csh3p)
- CTN3 (carnitine O-acetyltransferase)
- CWT1 (Cwt1p)
- EFG1 (KilA-N domain-containing central transcriptional regulator EFG1)
- GCN4 (amino acid starvation-responsive transcription factor)
- GDA1 (guanosine diphosphatase)
- GPA2 (guanine nucleotide-binding protein subunit alpha)
- HGC1 (cyclin)
- HGT1 (Hgt1p)
- HGT12 (Hgt12p)
- HYM1 (Hym1p)
- INP51 (phosphoinositide 5-phosphatase)
- KIC1 (putative serine/threonine protein kinase)
- KRE5 (Kre5p)
- MNN2 (Mnn2p)
- MOB2 (Mob2p)
- MP65 (putative family 17 glucosidase)
- MSS11 (Mss11p)
- NOT4 (CCR4-NOT core ubiquitin-protein ligase subunit)
- OLE1 (stearoyl-CoA 9-desaturase)
- PGA59 (Pga59p)
- PMT2 (dolichyl-phosphate-mannose-protein mannosyltransferase)
- PMT4 (dolichyl-phosphate-mannose-protein mannosyltransferase)
- PMT6 (dolichyl-phosphate-mannose-protein mannosyltransferase)
- PSD1 (phosphatidylserine decarboxylase 1)
- PTC8 (Ptc8p)
- RBR1 (Rbr1p)
- RCK2 (serine/threonine protein kinase)
- RIM21 (Rim21p)
- SFL2 (Sfl2p)
- SIT4 (type 2A-related serine/threonine-protein phosphatase)
- SNF2 (SWI/SNF catalytic subunit)
- SOG2 (Sog2p)
- SRR1 (Srr1p)
- SRV2 (adenylate cyclase-binding protein)
- SSK1 (mitogen-activated protein kinase kinase kinase)
- SSU81 (osmosensor)
- SSY1 (Ssy1p)
- SUR7 (Sur7p)
- SWI1 (Swi1p)
- TOP2 (DNA topoisomerase 2)
- UME6 (Zn(II)2Cys6 transcription factor UME6)
- YAK1 (serine/threonine protein kinase)

GO term: filamentous growth of a population of unicellular organisms in response to pH
The process in which a group of unicellular organisms grow in a threadlike, filamentous shape in response to a pH stimulus. pH is a measure of the acidity or basicity of an aqueous solution.
Identifier: GO:0036177
Parent terms: is a response to pH; is a filamentous growth of a population of unicellular organisms
Child terms with annotated genes: filamentous growth of a population of unicellular organisms in response to neutral pH (61)
